AGO1
Homo sapiens, miEAA, NPInter mature

microRNAs (73):
hsa-miR-206 hsa-miR-324-3p hsa-miR-103a-2-5p hsa-miR-22-3p hsa-miR-30c-1-3p hsa-miR-149-3p hsa-miR-30e-3p hsa-miR-615-3p hsa-miR-187-3p hsa-miR-151b hsa-miR-328-3p hsa-miR-320c hsa-miR-122-3p hsa-miR-146b-5p hsa-miR-455-3p hsa-miR-409-3p hsa-miR-769-3p hsa-miR-194-5p hsa-miR-16-1-3p hsa-miR-29b-2-5p hsa-miR-199a-3p hsa-miR-520e-3p hsa-miR-424-3p hsa-miR-148b-3p hsa-miR-15b-3p
hsa-miR-744-3p hsa-miR-30d-3p hsa-miR-373-3p hsa-miR-302c-3p hsa-miR-326 hsa-miR-107 hsa-miR-613 hsa-miR-185-3p hsa-miR-136-3p hsa-miR-30b-3p hsa-miR-302a-3p hsa-miR-302e hsa-miR-138-1-3p hsa-miR-148a-3p hsa-miR-199b-3p hsa-miR-520c-3p hsa-miR-186-3p hsa-miR-15a-3p hsa-miR-106b-3p hsa-miR-7-2-3p hsa-miR-29a-3p hsa-miR-497-3p hsa-miR-25-3p hsa-miR-372-3p hsa-miR-29c-3p
hsa-miR-214-3p hsa-miR-520b-3p hsa-miR-30a-3p hsa-miR-378a-5p hsa-miR-124-3p hsa-miR-1-3p hsa-miR-652-3p hsa-miR-195-3p hsa-miR-302b-3p hsa-miR-152-3p hsa-miR-665 hsa-miR-520d-3p hsa-miR-877-3p hsa-miR-6838-5p hsa-miR-874-3p hsa-miR-193b-3p hsa-miR-302d-3p hsa-miR-212-5p hsa-miR-520a-3p hsa-miR-31-5p hsa-miR-668-3p hsa-miR-138-2-3p hsa-miR-93-3p
